Organism: Sus scrofa
Source: Gene Ontology annotations
Aspect: biological process
Evidence codes: IEA electronic annotation

Genes annotated directly (2):
- CACNA1C (calcium voltage-gated channel subunit alpha1 C): involved in, IEA
- TRPM4 (transient receptor potential cation channel subfamily M member 4): involved in, IEA

GO term: membrane depolarization during AV node cell action potential
The process in which AV node cardiac muscle cell membrane potential changes in the depolarizing direction from the negative resting potential towards the positive membrane potential that will be the peak of the action potential.
Identifier: GO:0086045
Synonyms: membrane depolarization during atrioventricular node cardiac muscle cell action potential; membrane depolarization during AV node cardiac muscle cell action potential
Parent terms: is a membrane depolarization during cardiac muscle cell action potential; part of AV node cell action potential
